LINC02155
Homo sapiens, Enrichr library lncHUB lncRNA Co-Expression

Set type: genes whose expression correlates most with the named gene across public RNA-seq samples
Resource: https://amp.pharm.mssm.edu/lnchub/

Genes (100):
- ADAM20 (ADAM metallopeptidase domain 20)
- ALMS1 (ALMS1 centrosome and basal body associated protein)
- ANKAR (ankyrin and armadillo repeat containing)
- ANKRD20A1 (ankyrin repeat domain 20 family member A1)
- ANKRD20A4P (ankyrin repeat domain 20 family member A4, pseudogene)
- ANKRD36 (ankyrin repeat domain 36)
- ANKRD36B (ankyrin repeat domain 36B)
- ANKRD36C (ankyrin repeat domain 36C)
- ANKRD44 (ankyrin repeat domain 44)
- BAZ2B (bromodomain adjacent to zinc finger domain 2B)
- BIRC6 (baculoviral IAP repeat containing 6)
- BLTP1 (bridge-like lipid transfer protein family member 1)
- C6orf163 (chromosome 6 open reading frame 163)
- CCDC57 (coiled-coil domain containing 57)
- CCDC7 (coiled-coil domain containing 7)
- CD160 (CD160 molecule)
- CD38 (CD38 molecule)
- CD84 (CD84 molecule)
- CD96 (CD96 molecule)
- CHST12 (carbohydrate sulfotransferase 12)
- CNTRL (centriolin)
- ETDC (embryonic testis differentiation homolog C)
- FAM217A (family with sequence similarity 217 member A)
- GAB3 (GRB2 associated binding protein 3)
- GPR174 (G protein-coupled receptor 174)
- GPR52 (G protein-coupled receptor 52)
- GRIFIN (galectin-related inter-fiber protein)
- GSX1 (GS homeobox 1)
- HTR1F (5-hydroxytryptamine receptor 1F)
- INSYN2B (inhibitory synaptic factor family member 2B)
- ITGA4 (integrin subunit alpha 4)
- KIAA0825 (KIAA0825)
- KLHL33 (kelch like family member 33)
- KMT2C (lysine methyltransferase 2C)
- LPAR4 (lysophosphatidic acid receptor 4)
- LRRC28 (leucine rich repeat containing 28)
- LRTM3 (leucine rich repeat transmembrane protein 3)
- MED12L (mediator complex subunit 12L)
- MPHOSPH9 (M-phase phosphoprotein 9)
- MTRNR2L5 (MT-RNR2 like 5 (pseudogene))
- MYCBP2 (MYC binding protein 2)
- MYO18B (myosin XVIIIB)
- N4BP2 (NEDD4 binding protein 2)
- NKTR (natural killer cell triggering receptor)
- NOTCH2NLA (notch 2 N-terminal like A)
- NPIPB6 (nuclear pore complex interacting protein family member B6)
- NPIPB9 (nuclear pore complex interacting protein family member B9)
- OR13C2 (olfactory receptor family 13 subfamily C member 2)
- OR13C3 (olfactory receptor family 13 subfamily C member 3)
- OR13C4 (olfactory receptor family 13 subfamily C member 4)
- OR13C5 (olfactory receptor family 13 subfamily C member 5)
- OR13C8 (olfactory receptor family 13 subfamily C member 8)
- OR13C9 (olfactory receptor family 13 subfamily C member 9)
- OR13D1 (olfactory receptor family 13 subfamily D member 1)
- OR13F1 (olfactory receptor family 13 subfamily F member 1)
- OR13G1 (olfactory receptor family 13 subfamily G member 1)
- OR1L6 (olfactory receptor family 1 subfamily L member 6)
- OR2AK2 (olfactory receptor family 2 subfamily AK member 2)
- OR2L8 (olfactory receptor family 2 subfamily L member 8)
- OR52H1 (olfactory receptor family 52 subfamily H member 1)
- OR52N1 (olfactory receptor family 52 subfamily N member 1)
- OR52N5 (olfactory receptor family 52 subfamily N member 5)
- OR56B1 (olfactory receptor family 56 subfamily B member 1)
- OR5B21 (olfactory receptor family 5 subfamily B member 21)
- P2RY10 (P2Y receptor family member 10)
- PARP8 (poly(ADP-ribose) polymerase family member 8)
- PDE6C (phosphodiesterase 6C)
- PDE7A (phosphodiesterase 7A)
- PHIP (PHIP subunit of CUL4-Ring ligase complex)
- PLET1 (placenta expressed transcript 1)
- POU5F2 (POU domain class 5, transcription factor 2)
- PPIP5K2 (diphosphoinositol pentakisphosphate kinase 2)
- PRR23E (PRR23 family member E)
- PTEN (phosphatase and tensin homolog)
- S100Z (S100 calcium binding protein Z)
- SHPRH (SNF2 histone linker PHD RING helicase)
- SMG1 (SMG1 nonsense mediated mRNA decay associated PI3K related kinase)
- SPDYE8 (speedy/RINGO cell cycle regulator family member E8)
- SPDYE9 (speedy/RINGO cell cycle regulator family member E9)
- SUMO4 (small ubiquitin like modifier 4)
- TAS2R13 (taste 2 receptor member 13)
- TAS2R19 (taste 2 receptor member 19)
- TAS2R20 (taste 2 receptor member 20)
- TAS2R3 (taste 2 receptor member 3)
- TAS2R30 (taste 2 receptor member 30)
- TAS2R31 (taste 2 receptor member 31)
- TAS2R41 (taste 2 receptor member 41)
- TAS2R43 (taste 2 receptor member 43)
- TAS2R46 (taste 2 receptor member 46)
- TAS2R50 (taste 2 receptor member 50)
- TAS2R9 (taste 2 receptor member 9)
- TEC (tec protein tyrosine kinase)
- TSPAN16 (tetraspanin 16)
- VPS13B (vacuolar protein sorting 13 homolog B)
- VPS13C (vacuolar protein sorting 13 homolog C)
- ZBTB37 (zinc finger and BTB domain containing 37)
- ZNF141 (zinc finger protein 141)
- ZNF66 (zinc finger protein 66)
- ZNF782 (zinc finger protein 782)
- ZNF852 (zinc finger protein 852)
